Disease: steroid-resistant asthma
Species: Homo sapiens
Database: Rat Genome Database disease ontology annotations
Description: Asthma in patients that show very poor or no response to high doses of inhaled or systemic corticosteroids.
Identifier: DOID:9009421
Parent terms: is a asthma
Evidence codes: IEP expression pattern

Genes annotated directly (1):
- GC (GC vitamin D binding protein): susceptibility, IEP PMID:27109820
